# PRDM8 (PR/SET domain 8)

Organism: Homo sapiens
Source: ChEA3 tissue library, prostate
Content: genes co-expressed with the factor in samples of this tissue

Co-expressed genes (300):
PARM1, NEFH, MSMB, PGM5, TMEM252, CHRDL1, TMEM35A, SPOCK3, GCNT2, ANGPT1, ACP3, PCP4, ACTG2, SPARCL1, AZGP1, TSC22D3, TPM2, LSAMP, ANTXR2, CNN1, MYLK, TAGLN, MYH11, PAGE4, SLC15A2,
DES, GPD1L, EDN3, GAS1, NIPAL3, CYP27A1, PTN, CHRM1, EPHB6, AOX1, ALAD, POPDC2, GLIPR2, MAOB, AOC3, CPE, SLC18A2, JPH4, ROR2, ITM2C, CACNG4, CES1, P3H2, CD177, EPHX2,
NBL1, CSRP1, FAM107A, ALDH1A2, TCEAL2, GMPR, HSPB8, MAGEH1, ARMCX1, MATN2, EMILIN1, PLP1, CBX7, ACTA2, EBF4, EDNRA, CD38, OGN, JPH2, CDC42EP5, AC005336.5, LRCH2, CCK, PDZRN4, TNFSF12,
DUSP1, ADGRA2, SLC35A1, ITGA7, RASL12, TMEM79, ADCY5, WNT5B, TMEM121B, MYOCD, KDR, CAPN6, COL9A1, PENK, PTGDS, SLC22A17, FZD7, P2RX1, CPAMD8, SMTN, MYL9, HEPH, ANPEP, FHL1, ZNF827,
MCAM, ASB2, DPP4, GSN, PLIN4, RHOB, BCAS1, ADIRF, ADRA2C, CACNA1H, TGFB1I1, KLK3, TMEM220, ADAM33, LIMS2, SH3BGRL, C7, MSRB3, MASP1, SYNGR1, MXRA7, PDLIM7, FLNA, SPEG, TGFB3,
TGM4, JAZF1, FLNC, DNAJB5, TSPYL5, CST3, CCDC69, KANK1, NTNG2, FBLN1, PCDH18, GPRASP1, ITIH5, MAF, HERPUD1, DCN, MRGPRF, ITM2B, SORBS3, FCGRT, CPQ, DSTN, SLC2A5, VSIG2, PALLD,
SLC45A3, PNMA8B, NDRG2, RAB23, GPR161, FOXF1, JAM3, CCN2, DIXDC1, PYGM, PPP1R12C, SOD3, KANK2, NUCB1, PAMR1, ZBTB4, LRRC24, OBSL1, ITGA9, TRBV6-2, KCNAB1, TIMP3, ADHFE1, TPM1, PLPP3,
IRAG1, CACNA2D1, ARMCX2, FGFR2, SEC14L2, CDH22, CTDSP1, STON1, SGCA, SYNPO2, ALOX15B, FERMT2, PHF1, PEBP4, LMAN1L, EPAS1, STAT6, ZFP36L2, HOXD12, IL17RC, DMPK, TMPRSS2, PDZRN3, HOXA13, ERLEC1,
RP11-468N14.7, BEX4, APCDD1, C1S, LDB3, SMOC1, CNTN1, IGFBP4, NOP53, APBB1, SH3BGRL2, CLDN5, ZSCAN18, TAAR1, HGD, CHRNA2, CPLX3, RP11-561N12.6, ADH5, ANGPTL2, SRD5A2, PRX, CRISPLD2, COL23A1, RP11-561N12.5,
TCEAL3, TSPAN18, UBA7, NEFHP1, ACTC1, FBXL5, STAT5B, RBFOX3, AMT, ZBTB47, SLC8A1, FAIM2, RASD2, SIDT2, SPRY1, CRTAP, SLC2A10, CFD, KLK2, FBXL7, GSTT1, CCL23, RNF185, ALDH2, SLC24A3,
CCDC68, HLA-C, PARVA, IL1R1, SRF, SEMA4C, KLK11, RBPMS, DAAM2, WFDC1, NLGN3, PCYOX1, GJA1, RCAN2, CRYM, FBLN2, TNMD, ITPKB, UPK3A, TRAV5, ACE, PLSCR4, SP8, GLMP, PMP22,
RCAN3, GNG4, NUDT10, COL14A1, TIMP2, DAMA-236L13.19, RERG, RSPO2, SLC16A5, EFEMP2, LTBP4, CRY2, VILL, ARHGEF25, EVA1C, LPAR6, SERPINF1, COL27A1, FNBP1, PALM, NELL1, SVIL, BOC, NECAB1, MAP6
